Organism: Mus musculus
Source: PathWhiz, Enrichment Map gene sets
Note: members projected from human orthologs

Genes (7):
Acaa2 Echs1 Hadha Hadhb Hsd17b10 Mecr Ppt1

Pathway: Long-Chain-3-Hydroxyacyl-CoA Dehydrogenase Deficiency (LCHAD)
Identifier: PW000520
